# 3',5'-cGMP-inhibited cyclic-nucleotide phosphodiesterase activity

Organism: Macaca mulatta
Source: Gene Ontology annotations
Aspect: molecular function
Evidence codes: IEA electronic annotation

Catalysis of the reaction: nucleoside 3',5'-cyclic phosphate + H2O = nucleoside 5'-phosphate; catalytic activity is decreased in the presence of cGMP.

Genes annotated directly (1):
- PDE3A (phosphodiesterase 3A): enables, IEA

Identifier: GO:0004119
Parent terms: is a 3',5'-cyclic-nucleotide phosphodiesterase activity
